GO term: L-methionine metabolic process
Species: Candida parapsilosis CDC317
Database: Gene Ontology annotations
Description: The chemical reactions and pathways involving L-methionine (2-amino-4-(methylthio)butanoic acid), a sulfur-containing, essential amino acid found in peptide linkage in proteins.
Identifier: GO:0006555
Synonyms: methionine metabolism
Parent terms: is a sulfur amino acid metabolic process; is a proteinogenic amino acid metabolic process
Child terms with annotated genes: L-methionine biosynthetic process (4)
Aspect: biological process
Evidence codes: IEA electronic annotation

Genes annotated directly (2):
- CPAR2_404160 (methylenetetrahydrofolate reductase (NAD(P)H)): acts upstream of or within, IEA
- MET13 (methylenetetrahydrofolate reductase (NAD(P)H)): acts upstream of or within, IEA

Further genes annotated to more specific terms (3):
- CPAR2_213400 (cystathionine beta-lyase)
- MET2 (homoserine O-acetyltransferase)
- MET6 (5-methyltetrahydropteroyltriglutamate-homocysteine S-methyltransferase)
